Organism: Homo sapiens
Source: Harmonizome dataset HMDB Metabolites of Enzymes
Set type: metabolite
Association: protein-metabolite associations by manual literature curation
Measurement: association by literature curation

Genes (42):
- ABHD4 (abhydrolase domain containing 4, N-acyl phospholipase B)
- ATP10A (ATPase phospholipid transporting 10A (putative))
- ATP10B (ATPase phospholipid transporting 10B (putative))
- ATP10D (ATPase phospholipid transporting 10D (putative))
- ATP11A (ATPase phospholipid transporting 11A)
- ATP11B (ATPase phospholipid transporting 11B (putative))
- ATP11C (ATPase phospholipid transporting 11C (ATP11C blood group))
- ATP8A1 (ATPase phospholipid transporting 8A1)
- ATP8A2 (ATPase phospholipid transporting 8A2)
- ATP8B1 (ATPase phospholipid transporting 8B1)
- ATP8B2 (ATPase phospholipid transporting 8B2)
- ATP8B3 (ATPase phospholipid transporting 8B3)
- ATP8B4 (ATPase phospholipid transporting 8B4 (putative))
- ATP9A (ATPase phospholipid transporting 9A)
- CEPT1 (choline/ethanolamine phosphotransferase 1)
- NAPEPLD (N-acyl phosphatidylethanolamine phospholipase D)
- PEBP1 (phosphatidylethanolamine binding protein 1)
- PEBP4 (phosphatidylethanolamine binding protein 4)
- PEMT (phosphatidylethanolamine N-methyltransferase)
- PISD (phosphatidylserine decarboxylase)
- PLA2G10 (phospholipase A2 group X)
- PLA2G12B (phospholipase A2 group XIIB)
- PLA2G1B (phospholipase A2 group IB)
- PLA2G2D (phospholipase A2 group IID)
- PLA2G2E (phospholipase A2 group IIE)
- PLA2G2F (phospholipase A2 group IIF)
- PLA2G3 (phospholipase A2 group III)
- PLA2G4A (phospholipase A2 group IVA)
- PLA2G4B (phospholipase A2 group IVB)
- PLA2G5 (phospholipase A2 group V)
- PLA2G6 (phospholipase A2 group VI)
- PLD1 (phospholipase D1)
- PLD2 (phospholipase D2)
- PLD3 (phospholipase D family member 3)
- PLD4 (phospholipase D family member 4)
- PLSCR1 (phospholipid scramblase 1)
- PLSCR2 (phospholipid scramblase 2)
- PLSCR3 (phospholipid scramblase 3)
- PLSCR4 (phospholipid scramblase 4)
- PLSCR5 (phospholipid scramblase family member 5)
- PLTP (phospholipid transfer protein)
- SELENOI (selenoprotein I)

Gene set: PE(20:4(5Z,8Z,11Z,14Z)/18:1(11Z))
Link: http://www.hmdb.ca/metabolites/HMDB09388
